Organism: Homo sapiens
Source: miEAA, miRTarBase mature

microRNAs (43):
hsa-miR-3175, hsa-miR-4651, hsa-miR-6752-5p, hsa-miR-6756-5p, hsa-miR-3659, hsa-miR-3150a-3p, hsa-miR-6804-5p, hsa-miR-6880-5p, hsa-miR-6732-5p, hsa-miR-6515-5p, hsa-miR-6769b-5p, hsa-miR-7110-5p, hsa-miR-26b-5p, hsa-miR-4658, hsa-miR-484, hsa-miR-19b-3p, hsa-miR-6763-5p, hsa-miR-1913, hsa-miR-6842-5p, hsa-miR-203a-3p, hsa-miR-608, hsa-miR-92a-2-5p, hsa-miR-7847-3p, hsa-miR-6790-5p, hsa-miR-19a-3p,
hsa-miR-1343-5p, hsa-miR-6785-5p, hsa-miR-6797-5p, hsa-miR-939-5p, hsa-miR-324-3p, hsa-miR-5197-5p, hsa-miR-885-3p, hsa-miR-6825-5p, hsa-miR-149-3p, hsa-miR-6766-5p, hsa-miR-1249-5p, hsa-miR-6883-5p, hsa-miR-491-5p, hsa-miR-6745, hsa-miR-574-5p, hsa-miR-4728-5p, hsa-let-7b-5p, hsa-miR-363-5p

microRNA set: ASNA1
